# Kinases (KIN)

Organism: Drosophila melanogaster
Source: FlyBase gene groups

Inositol phosphate kinases (IPK) (6):
- IP3K1 (Inositol 1,4,5-triphosphate kinase 1)
- IP3K2 (Inositol 1,4,5-triphosphate kinase 2)
- Ip6k (Inositol hexakisphosphate kinase)
- Ipk1 (Inositol phosphate kinase 1)
- Ipk2 (Inositol phosphate kinase 2)
- l(1)G0196 (lethal (1) G0196)

Nucleobase-containing compound kinases (NUBCK) (23):
- Ak3 (Adenylate kinase 3)
- CG5757 (uncharacterized protein)
- Adk2 (Adenosine kinase 2)
- nmdyn-D6 (nmdyn-D6)
- Cmpk (Cytidine/uridine monophosphate kinase 1)
- Ak2 (Adenylate kinase 2)
- cbc (crowded by cid)
- l(2)k01209 (lethal (2) k01209)
- Ak1 (Adenylate kinase 1)
- dlg1 (discs large 1)
- nmdyn-D7 (nmdyn-D7)
- CG9541 (uncharacterized protein)
- dnk (deoxyribonucleoside kinase)
- Adk3 (Adenosine kinase 3)
- CG8414 (uncharacterized protein)
- Ak6 (Adenylate kinase 6)
- PNKP (Polynucleotide kinase 3'-phosphatase)
- CG15543 (uncharacterized protein)
- CG11811 (uncharacterized protein)
- sdt (stardust)
- Adk1 (Adenosine kinase 1)
- Uck (Uridine-cytidine kinase)
- awd (abnormal wing discs)

Unclassified kinases (KIN-U) (21):
Ppat-Dpck, CG31751, CG2201, CG2794, Dpck, Mvk, Rfk, eas, Papss, CG9961, fbl, CG12016, Pstk, P5CS, Dolk, CG6650, Pdxk, CG9886, Sps2, Pmvk, Pgk

Ecdysteroid kinase-like (ECKL) (51):
CG31098 CG10513 CG13659 CG14314 CG10553 CG9259 CG10559 CG6908 CG31288 JhI-26 CG6834 CG31975 CG31102 CG33510 CG31380 CG11892 CG7135 CG33509 CG31099 CG16898 CHKov2 CG31300 CG13813 CG31087 CG33511
CG18765 CG32195 CG9498 pkm CG13360 CG10550 CG5644 CG31097 CG10560 CG11878 CG33301 CG31974 CG10562 CG2004 CG13658 CHKov1 CG10514 CG5126 CG11893 CG31436 CG31370 CG11889 CG9497 CG11891 CG31104
CG6830

Glycerol kinase (GK) (2):
Gk1, Gk2

Lipid kinases (LK) (19):
Pi4KIIalpha CG34384 rdgA Pi4KIIIalpha sktl Sk2 Dgkepsilon Pi3K59F fab1 PIP4K PIP5K59B Pi3K92E Cerk Pi3K68D Mulk fwd Sk1 CG31140 Dgk

Protein kinases (PK) (219):
Ire1, sff, PEK, Raf, CG4839, CaMKI, Nak, Pkc98E, hop, CG3631, otk, Doa, sax, p38a, S6KL, cdi, bt, Eip63E, Gprk2, CG9962, CG5790, PhKgamma, Hipk, Adck5, Pkc53E,
p38c, Pdk, tbrd-1, Slob, ball, CG42366, Abl, CG2577, Lk6, nonC, Pdk1, aux, Cdc2rk, Alk, wts, Taf1, Eph, polo, GckIII, sev, p38b, inaC, tor, Pkn, gek,
Tlk, IKKbeta, S6kII, lic, Akt, Gcn2, fray, lok, KP78a, CG7094, fs(1)h, Pvr, sgg, hppy, gskt, nmo, png, MAPk-Ak2, ninaC, Snrk, CG12147, dco, Ack-like, Gprk1, sqa,
for, Aduk, RIOK1, Takl2, Erk7, Myt1, Egfr, S6k, Pkg21D, Tak1, tkv, Adck1, CkIIalpha, SRPK, Nek2, Atg1, Nuak, Cdk1, Pink1, Pka-C1, grp, Dsor1, Cdk2, Pak, Wee1,
Asator, Src64B, CG6800, niki, Cdk8, BubR1, InR, gwl, Cdc7, hpo, Cdk5, rl, wnd, Cdk4, Cdk12, CG10177, CG8565, Dyrk3, Vps15, msn, gish, hep, CG8173, CG12069, Coq8,
Slik, JIL-1, Pkcdelta, CG17698, Ror, CG3008, Cad96Ca, babo, CG9222, Ack, Pk34A, tefu, Btk, LIMK1, Ret, fu, htl, Wnk, CG1227, FER, Mps1, Src42A, CG31145, mnb, Dyrk2,
trc, Takl1, Prp4k, Cdk9, Bub1, Tcs5, Sik2, Tssk, Cdk7, Pask, Mos, Strn-Mlck, mei-41, btl, Drak, bsk, CkIalpha, RIOK2, Mekk1, aurB, CaMKII, KP78b, sti, Pitslre, Lkb1,
PKD, Pka-C2, Srpk79D, Fak, aurA, put, bon, Ddr, Nrk, bsd, CG32944, IKKepsilon, par-1, pll, Sik3, Csk, CG4629, SAK, CG7236, ksr, AMPKalpha, meng, dop, Tie, mTor,
mbt, Shark, CASK, Ask1, aPKC, CG3277, CG17528, CG4945, Pak3, Pka-C3, Lrrk, Rok, Haspin, slpr, wit, CG7156, Mkk4, fj, Tao

Carbohydrate kinases (CHK) (14):
CG11594, CG13369, CG17010, CG3534, CG3544, CG7328, CG7551, Galk, Hex-A, Hex-C, Hex-t2, Nagk, Pfk, Pfrx

Arginine kinases (CKS) (4):
Argk1, Argk2, CG30274, CG4546

Nad+ kinases (NADK) (3):
Nadk1a, Nadk1b, Nadk2

Identifier: FBgg0001142
Parent terms: subgroup of Phosphorus-containing group transferases (PCGTF)
Child terms with annotated genes: Inositol phosphate kinases (IPK) (6); Nucleobase-containing compound kinases (NUBCK) (23); Unclassified kinases (KIN-U) (21); Ecdysteroid kinase-like (ECKL) (51); Glycerol kinase (GK) (2); Lipid kinases (LK) (19); Protein kinases (PK) (219); Carbohydrate kinases (CHK) (14); Arginine kinases (CKS) (4); Nad+ kinases (NADK) (3)
